Organism: Dictyostelium discoideum
Source: Gene Ontology annotations
Aspect: biological process
Evidence codes: IBA biological aspect of ancestor

Genes annotated directly (1):
- DDB_G0272484 (HD phosphohydrolase domain-containing protein): involved in, IBA

GO term: dGTP catabolic process
The chemical reactions and pathways resulting in the breakdown of dGTP, guanosine triphosphate.
Identifier: GO:0006203
Synonyms: dGTP breakdown; dGTP catabolism; dGTP degradation
Parent terms: is a purine deoxyribonucleotide catabolic process; is a deoxyribonucleoside triphosphate catabolic process; is a purine deoxyribonucleoside triphosphate catabolic process; is a dGTP metabolic process
